# utilization of carbon source: decreased (lactate)

Organism: Saccharomyces cerevisiae S288C
Source: Saccharomyces Genome Database phenotype annotations

Genes whose perturbation gives this phenotype (160):
- PET111: null, homozygous diploid, systematic mutation set, moderate growth defect PMID:16729036
- ATP18: null, homozygous diploid, systematic mutation set, moderate growth defect PMID:16729036
- KGD1: null, homozygous diploid, systematic mutation set, strong growth defect PMID:16729036
- ATP17: null, homozygous diploid, systematic mutation set, strong growth defect PMID:16729036
- VMA11: null, homozygous diploid, systematic mutation set, strong growth defect PMID:16729036
- RIM9: null, homozygous diploid, systematic mutation set, moderate growth defect PMID:16729036
- YNR042W: null, homozygous diploid, systematic mutation set, strong growth defect PMID:16729036
- SLM5: null, homozygous diploid, systematic mutation set, strong growth defect PMID:16729036
- EXO5: null, homozygous diploid, systematic mutation set, strong growth defect PMID:16729036
- SHY1: null, homozygous diploid, systematic mutation set, moderate growth defect PMID:16729036
- YDL032W: null, homozygous diploid, systematic mutation set, strong growth defect PMID:16729036
- YKL118W: null, homozygous diploid, systematic mutation set, moderate growth defect PMID:16729036
- AEP2: null, homozygous diploid, systematic mutation set, moderate growth defect PMID:16729036
- YBL100C: null, homozygous diploid, systematic mutation set, moderate growth defect PMID:16729036
- FUM1: null, classical genetics PMID:1587456
- DCS1: null, homozygous diploid, systematic mutation set, strong growth defect PMID:16729036
- MRPL10: null, homozygous diploid, systematic mutation set, strong growth defect PMID:16729036
- EUG1: null, homozygous diploid, systematic mutation set, strong growth defect PMID:16729036
- HAP5: null, homozygous diploid, systematic mutation set, moderate growth defect PMID:16729036
- MRPL15: null, homozygous diploid, systematic mutation set, strong growth defect PMID:16729036
- SNF1: null, homozygous diploid, systematic mutation set, moderate growth defect PMID:16729036
- RNR4: null, homozygous diploid, systematic mutation set, strong growth defect PMID:16729036
- MRP1: null, homozygous diploid, systematic mutation set, strong growth defect PMID:16729036
- VPH2: null, homozygous diploid, systematic mutation set, moderate growth defect PMID:16729036
- VMA1: null, homozygous diploid, systematic mutation set, moderate growth defect PMID:16729036
- MRPL35 (mitochondrial 54S ribosomal protein mL38 MRPL35): null, homozygous diploid, systematic mutation set, strong growth defect PMID:16729036
- MRS2: null, homozygous diploid, systematic mutation set, moderate growth defect PMID:16729036
- YKL169C: null, homozygous diploid, systematic mutation set, strong growth defect PMID:16729036
- MRX14: null, homozygous diploid, systematic mutation set, strong growth defect PMID:16729036
- SLS1: null, homozygous diploid, systematic mutation set, strong growth defect PMID:16729036
- FZO1: null, homozygous diploid, systematic mutation set, strong growth defect PMID:16729036
- YPR099C: null, homozygous diploid, systematic mutation set, strong growth defect PMID:16729036
- MSS2: null, homozygous diploid, systematic mutation set, strong growth defect PMID:16729036
- GID11: null, homozygous diploid, systematic mutation set, strong growth defect PMID:16729036
- ABF2: null, homozygous diploid, systematic mutation set, strong growth defect PMID:16729036
- MRPL37: null, homozygous diploid, systematic mutation set, strong growth defect PMID:16729036
- HTD2: null, homozygous diploid, systematic mutation set, strong growth defect PMID:16729036
- COX5A: null, homozygous diploid, systematic mutation set, moderate growth defect PMID:16729036
- MRPL4: null, homozygous diploid, systematic mutation set, moderate growth defect PMID:16729036
- MSM1: null, homozygous diploid, systematic mutation set, strong growth defect PMID:16729036
- MRPL16: null, homozygous diploid, systematic mutation set, strong growth defect PMID:16729036
- PPA2: null, homozygous diploid, systematic mutation set, strong growth defect PMID:16729036
- COQ5: null, homozygous diploid, systematic mutation set, strong growth defect PMID:16729036
- MSS18: null, homozygous diploid, systematic mutation set, strong growth defect PMID:16729036
- RVS167: null, homozygous diploid, systematic mutation set, moderate growth defect PMID:16729036
- MRPS17 (mitochondrial 37S ribosomal protein uS17m MRPS17): null, homozygous diploid, systematic mutation set, strong growth defect PMID:16729036
- GTF1: null, homozygous diploid, systematic mutation set, strong growth defect PMID:16729036
- RPL2B: null, homozygous diploid, systematic mutation set, strong growth defect PMID:16729036
- DIA4: null, homozygous diploid, systematic mutation set, moderate growth defect PMID:16729036
- MRPL27: null, homozygous diploid, systematic mutation set, strong growth defect PMID:16729036
- QCR2: null, homozygous diploid, systematic mutation set, strong growth defect PMID:16729036
- ATP11: null, homozygous diploid, systematic mutation set, strong growth defect PMID:16729036
- MDM31: null, homozygous diploid, systematic mutation set, moderate growth defect PMID:16729036
- MBP1: null, homozygous diploid, systematic mutation set, strong growth defect PMID:16729036
- YML090W: null, homozygous diploid, systematic mutation set, strong growth defect PMID:16729036
- ETR1: null, homozygous diploid, systematic mutation set, strong growth defect PMID:16729036
- ACO1: null, homozygous diploid, systematic mutation set, strong growth defect PMID:16729036
- LCB5: null, homozygous diploid, systematic mutation set, strong growth defect PMID:16729036
- VMA16: null, homozygous diploid, systematic mutation set, moderate growth defect PMID:16729036
- MSY1: null, homozygous diploid, systematic mutation set, strong growth defect PMID:16729036
- COX18: null, homozygous diploid, systematic mutation set, strong growth defect PMID:16729036
- IMG2: null, homozygous diploid, systematic mutation set, strong growth defect PMID:16729036
- YHL005C: null, homozygous diploid, systematic mutation set, moderate growth defect PMID:16729036
- KGD2: null, homozygous diploid, systematic mutation set, strong growth defect PMID:16729036
- YOR200W: null, homozygous diploid, systematic mutation set, strong growth defect PMID:16729036
- YLR202C: null, homozygous diploid, systematic mutation set, strong growth defect PMID:16729036
- YNL184C: null, homozygous diploid, systematic mutation set, strong growth defect PMID:16729036
- ATP23: null, homozygous diploid, systematic mutation set, moderate growth defect PMID:16729036
- YOR199W: null, homozygous diploid, systematic mutation set, moderate growth defect PMID:16729036
- YDR114C: null, homozygous diploid, systematic mutation set, strong growth defect PMID:16729036
- RSM25: null, homozygous diploid, systematic mutation set, strong growth defect PMID:16729036
- COQ10: null, homozygous diploid, systematic mutation set, strong growth defect PMID:16729036
- CBP1: null, homozygous diploid, systematic mutation set, strong growth defect PMID:16729036
- MRP21: null, homozygous diploid, systematic mutation set, strong growth defect PMID:16729036
- PET494: null, homozygous diploid, systematic mutation set, strong growth defect PMID:16729036
- MTC3: null, homozygous diploid, systematic mutation set, moderate growth defect PMID:16729036
- SOD2: null, homozygous diploid, systematic mutation set, strong growth defect PMID:16729036
- MRPL33: null, homozygous diploid, systematic mutation set, strong growth defect PMID:16729036
- ATP1: null, homozygous diploid, systematic mutation set, moderate growth defect PMID:16729036
- RSM19: null, homozygous diploid, systematic mutation set, strong growth defect PMID:16729036
- COX20: null, homozygous diploid, systematic mutation set, strong growth defect PMID:16729036
- LPD1: null, homozygous diploid, systematic mutation set, strong growth defect PMID:16729036
- SDH4: null, homozygous diploid, systematic mutation set, moderate growth defect PMID:16729036
- CBS1: null, homozygous diploid, systematic mutation set, strong growth defect PMID:16729036
- QCR8: null, homozygous diploid, systematic mutation set, strong growth defect PMID:16729036
- HER2: null, homozygous diploid, systematic mutation set, strong growth defect PMID:16729036
- HAP2: null, homozygous diploid, systematic mutation set, strong growth defect PMID:16729036
- MDL2: null, homozygous diploid, systematic mutation set, moderate growth defect PMID:16729036
- REF2 (RNA-processing protein REF2): null, homozygous diploid, systematic mutation set, moderate growth defect PMID:16729036
- YDL068W: null, homozygous diploid, systematic mutation set, strong growth defect PMID:16729036
- RIP1: null, homozygous diploid, systematic mutation set, strong growth defect PMID:16729036
- MSR1: null, homozygous diploid, systematic mutation set, strong growth defect PMID:16729036
- SDH5: null, homozygous diploid, systematic mutation set, moderate growth defect PMID:16729036
- SUV3: null, homozygous diploid, systematic mutation set, strong growth defect PMID:16729036
- MGM101: null, homozygous diploid, systematic mutation set, strong growth defect PMID:16729036
- TCM62: null, homozygous diploid, systematic mutation set, moderate growth defect PMID:16729036
- RSM27: null, homozygous diploid, systematic mutation set, strong growth defect PMID:16729036
- MAC1: null, homozygous diploid, systematic mutation set, moderate growth defect PMID:16729036
- DSS1: null, homozygous diploid, systematic mutation set, strong growth defect PMID:16729036
- MRH4: null, homozygous diploid, systematic mutation set, strong growth defect PMID:16729036
- MMM1: null, homozygous diploid, systematic mutation set, strong growth defect PMID:16729036
- COQ2: null, homozygous diploid, systematic mutation set, strong growth defect PMID:16729036
- MRPL40 (mitochondrial 54S ribosomal protein uL24m MRPL40): null, homozygous diploid, systematic mutation set, strong growth defect PMID:16729036
- AFT1: null, homozygous diploid, systematic mutation set, strong growth defect PMID:16729036
- RRG8: null, homozygous diploid, systematic mutation set, strong growth defect PMID:16729036
- YIL014C-A: null, homozygous diploid, systematic mutation set, strong growth defect PMID:16729036
- RRG1: null, homozygous diploid, systematic mutation set, strong growth defect PMID:16729036
- MRP51: null, homozygous diploid, systematic mutation set, strong growth defect PMID:16729036
- MSW1: null, homozygous diploid, systematic mutation set, strong growth defect PMID:16729036
- PIM1 (ATP-dependent Lon protease PIM1): null, classical genetics PMID:8276800
- MEF1: null, homozygous diploid, systematic mutation set, strong growth defect PMID:16729036
- MRPL1: null, homozygous diploid, systematic mutation set, moderate growth defect PMID:16729036
- MRPL7: null, homozygous diploid, systematic mutation set, strong growth defect PMID:16729036
- HAP4: null, classical genetics PMID:16278450; reduction of function, classical genetics PMID:16278450; null, homozygous diploid, systematic mutation set, strong growth defect PMID:16729036
- MRPL11: null, homozygous diploid, systematic mutation set, strong growth defect PMID:16729036
- COQ6: null, homozygous diploid, systematic mutation set, strong growth defect PMID:16729036
- VMA3: null, homozygous diploid, systematic mutation set, moderate growth defect PMID:16729036
- CYT2 (cytochrome c1 heme lyase CYT2): null, homozygous diploid, systematic mutation set, moderate growth defect PMID:16729036
- IFM1: null, homozygous diploid, systematic mutation set, strong growth defect PMID:16729036
- YDR230W: null, homozygous diploid, systematic mutation set, strong growth defect PMID:16729036
- NDI1 (NADH-ubiquinone reductase (H(+)-translocating) NDI1): null, classical genetics, minimal medium, growth is normal in rich medium with lactate as carbon source PMID:1900238; null, homozygous diploid, systematic mutation set, moderate growth defect PMID:16729036
- MDM38: null, homozygous diploid, systematic mutation set, moderate growth defect PMID:16729036
- OCT1 (metalloendopeptidase): null, homozygous diploid, systematic mutation set, strong growth defect PMID:16729036
- MRPL13: null, homozygous diploid, systematic mutation set, strong growth defect PMID:16729036
- SWF1: null, homozygous diploid, systematic mutation set, strong growth defect PMID:16729036
- COX23: null, homozygous diploid, systematic mutation set, strong growth defect PMID:16729036
- MRPL6: null, homozygous diploid, systematic mutation set, strong growth defect PMID:16729036
- COQ4: null, homozygous diploid, systematic mutation set, strong growth defect PMID:16729036
- OXA1: null, homozygous diploid, systematic mutation set, strong growth defect PMID:16729036
- RPO41: null, homozygous diploid, systematic mutation set, strong growth defect PMID:16729036
- MRPL8 (mitochondrial 54S ribosomal protein bL17m MRPL8): null, homozygous diploid, systematic mutation set, strong growth defect PMID:16729036
- MNE1: null, homozygous diploid, systematic mutation set, strong growth defect PMID:16729036
- COR1: null, homozygous diploid, systematic mutation set, strong growth defect PMID:16729036
- MSS116: null, homozygous diploid, systematic mutation set, strong growth defect PMID:16729036
- MGM1: null, homozygous diploid, systematic mutation set, strong growth defect PMID:16729036
- ISA1: null, homozygous diploid, systematic mutation set, strong growth defect PMID:16729036
- BCS1: null, homozygous diploid, systematic mutation set, strong growth defect PMID:16729036
- SSQ1: null, homozygous diploid, systematic mutation set, strong growth defect PMID:16729036
- BEM2: null, homozygous diploid, systematic mutation set, moderate growth defect PMID:16729036
- MSH1: null, homozygous diploid, systematic mutation set, strong growth defect PMID:16729036
- MRPS12: null, homozygous diploid, systematic mutation set, strong growth defect PMID:16729036
- MRPL24: null, homozygous diploid, systematic mutation set, strong growth defect PMID:16729036
- IRC14: null, homozygous diploid, systematic mutation set, moderate growth defect PMID:16729036
- VMA21: null, homozygous diploid, systematic mutation set, moderate growth defect PMID:16729036
- GEP4: null, homozygous diploid, systematic mutation set, moderate growth defect PMID:16729036
- IRC19: null, homozygous diploid, systematic mutation set, strong growth defect PMID:16729036
- ATP5: null, homozygous diploid, systematic mutation set, strong growth defect PMID:16729036
- SAC1: null, homozygous diploid, systematic mutation set, moderate growth defect PMID:16729036
- DID4: null, homozygous diploid, systematic mutation set, moderate growth defect PMID:16729036
- ATP10 (Atp10p): null, homozygous diploid, systematic mutation set, strong growth defect PMID:16729036
- CCM1: null, homozygous diploid, systematic mutation set, strong growth defect PMID:16729036
- SDH1: null, homozygous diploid, systematic mutation set, moderate growth defect PMID:16729036
- SLA1: null, homozygous diploid, systematic mutation set, strong growth defect PMID:16729036
- MSD1: null, homozygous diploid, systematic mutation set, strong growth defect PMID:16729036
- MDJ1: null, homozygous diploid, systematic mutation set, strong growth defect PMID:16729036
- IDH2: null, homozygous diploid, systematic mutation set, moderate growth defect PMID:16729036
- PET100: null, homozygous diploid, systematic mutation set, strong growth defect PMID:16729036
- MTF1: null, homozygous diploid, systematic mutation set, moderate growth defect PMID:16729036
- MHR1: null, homozygous diploid, systematic mutation set, strong growth defect PMID:16729036
- MRPS16: null, homozygous diploid, systematic mutation set, strong growth defect PMID:16729036

Parent terms: is a utilization of carbon source: decreased
